Organism: Homo sapiens
Source: Gene Ontology annotations
Aspect: biological process
Evidence codes: IEA electronic annotation; ISS sequence or structural similarity

Genes annotated directly (1):
- OSR1 (odd-skipped related transcription factor 1): involved in, ISS; IEA

GO term: metanephric cap mesenchymal cell proliferation involved in metanephros development
The multiplication or reproduction of metanephric cap mesenchymal cells, resulting in the expansion of the cell population. A metanephric cap mesenchymal cell is a mesenchymal cell that has condensed with other mesenchymal cells surrounding the ureteric bud tip.
Identifier: GO:0090094
Parent terms: is a mesenchymal cell proliferation; is a cell proliferation involved in metanephros development; part of metanephric cap morphogenesis
